Organism: Mus musculus
Source: MSigDB 2026.2.Mm, GO molecular function

Members (55):
Alox5ap Cat Cp Cygb Duox2 Epx Gpx1 Gpx2 Gpx3 Gpx4 Gpx5 Gpx6 Gpx7 Gpx8 Gsta1 Gsta2 Gsta3 Gsta5 Gstk1 Gstm5 Gstm7 Gstp1 Gstp2 Gstp3 Gstt1
Gstt2 Hba-a1 Hbb-bh2 Hbb-bs Lpo Ltc4s Mb Mgst1 Mgst2 Mgst3 Mpo Park7 Prdx1 Prdx2 Prdx3 Prdx4 Prdx5 Prdx6 Prdx6b Ptges Ptgs1 Ptgs2 Pxdn Sesn1 Sesn2
Sesn3 Tpo Txndc17 Txnrd1 Upk3bl

Gene set: GOMF_OXIDOREDUCTASE_ACTIVITY_ACTING_ON_PEROXIDE_AS_ACCEPTOR
oxidoreductase activity, acting on peroxide as acceptor
Exact source: GO:0016684
